Transcription factor: ZNF233 (zinc finger protein 233)
Species: Homo sapiens
Database: ChEA3 tissue library, colon
Content: genes co-expressed with the factor in samples of this tissue

Co-expressed genes (300):
RP11-484L7.2 SEC14L6 GLB1L3 MYO15A FBXO15 CASP14 TTC34 CTCFL MGAT4C ZNF493 EFCAB6 ERVW-1 ZNF568 ADAMTS16 NXNL2 PCDHA4 RP11-455G16.1 SLC1A6 TMC2 ZYG11A SPATA6L GPR137C GYG2P1 TOGARAM2 L2HGDH
ZC3H11D AP002962.1 LINC02898 RP11-453N18.1 TEX35 SCRG1 ADCY2 SPTLC3 AP4S1 FGF13 CFAP69 EPPIN TIGD1 TRAPPC3L MCF2L2 SLC7A14 AC008072.1 OLA1P3 GLIPR1L2 PKD1L2 TCAF2 SRD5A1 CCDC144A ZNF667 ZNF626
CCDC169 ZFP42 TMEM213 OR7D2 PLEKHD1 RP11-99A14.1 CLN5 CTD-2206N4.4 DRC8 KIR3DX1 GALR1 LDHAL6CP ZNF780A CYB5R5 EML6 RPS4XP5 ZNF480 DELEC1 KIN ZKSCAN3 RP5-1000K24.2 CFAP221 PINLYP KLRD1 HTRA4
KIF6 POTEC KCNV1 PRDM14 PGBD2 SNTG1 CFAP251 CNDP1 CACNB4 PPP5D1P RP11-111M22.2 UNC45B SLFN12L FAM47E LCLAT1 GCSAML C12orf60 UNC13C ZNF471 HTN1 CCDC30 ZNF419 ST8SIA5 TCTN1 ZNF826P
ZNF225 YWHAQP5 MTRFR TBC1D7 SLC24A2 KCNA7 GTF2IP7 CCDC144BP CFL1P1 SSTR2 POU5F2 CCL16 ZNF445 ADAM32 STRC ZNF37BP ADGRD2 NFX1 RDH16 TTC7B ACBD7 GNRHR2 ORC6 IQCF3 GADL1
CPAMD8 CSMD3 ZNF542P RP11-597G23.1 AKR1B15 GPLD1 OPRM1 WHAMMP2 GOLGA8IP ZDHHC15 XKR5 RP11-44F14.1 TECRL MAGI2 TPH2 CACNA1A AC000367.1 ZSCAN30 ASPA CD300LD CDK4P1 FAM228B C1orf167 RP11-583F2.1 AC008132.13
CLLU1 EFHC1 ANKRD30A TPRXL CCDC122 C2CD3 KCNB1 PDZD7 CYP46A1 INTU HNRNPA1P54 KCNH5 SFXN2 DYNAP FYB2 BTBD7P1 PGBD4 CPN2 PARP15 OPA3 RILPL1 SCD5 NTRK3 AGBL1 UNC80
ATP5F1AP10 ANKRD20A8P TMPRSS11B SLC2A11 SULT1C5P AP003068.18 LCMT2 AC004076.7 ZNF571 ZNF483 GRM1 SFT2D3 PCDH15 TMEM78 BSND SRARP SV2C PLA2G4D NEGR1 CORIN ZNF382 C2orf92 KCNMB3 RP11-574M7.1 MORN3
INO80C ETFBKMT ANKRD18B FAM151B AP006285.1 AP006285.2 ANKRD20A19P CFAP107 BEND6 STK31 RP11-454F8.2 CDH7 RP11-402K9.1 RP11-386I23.1 XRCC2 ZNF37A TEX9 NEK5 DENND2C PNLIPRP1 TCF23 CTD-2554C21.2 APELA TNFRSF9 SLC16A10
PLEKHA5 RP11-58E21.1 RGSL1 ZNF891 TCEANC2 TMEM116 SLC22A2 DNAH11 OR4A49P DSCAM ZNF675 PLA2G2C ZNF99 SZT2 RP11-169L17.3 EFCAB12 OR11A1 ZNF527 EYS CEP89 ZNF774 ASB18 RP11-536C10.26 GVQW1 ARHGAP28
RP11-484L7.1 ZNF562 ANKLE1 IDO2 CRPPA ARHGAP22 CCDC38 FAR2P1 SLCO1A2 CRYBB2P1 PAAF1 ZNF333 KCNG4 AL023806.1 SCART1 ZNF716 CTD-2062F14.2 KYNU FGF12 PRDM7 ACOXL GRM6 SEPTIN14 USP8 AVL9
SLC9A4 KLF8 TGM5 NANOG FAM227A FBXO40 SCLY FBXO48 CDKL5 ANKRD20A3P VWA5B1 FBXW12 RP11-749H20.3 ANKUB1 ZFP14 CIMIP5 C2orf81 NPFFR1 PLEKHA1 ZNHIT3 ATAD3C CYP1A2 ANKRD7 RP11-646I6.3 CYP4F8
